Organism: Homo sapiens
Source: Gene Ontology annotations
Aspect: biological process
Evidence codes: IC inferred by curator; IDA direct assay; IEA electronic annotation; IMP mutant phenotype; ISS sequence or structural similarity; TAS traceable author statement

Genes annotated directly (16):
- ATP2B4 (ATPase plasma membrane Ca2+ transporting 4): involved in, IC PMID:18591664
- BPIFA1 (BPI fold containing family A member 1): involved in, IDA PMID:24124190
- CAV3 (caveolin 3): involved in, IDA PMID:17060380; IDA PMID:17275750
- DLG1 (discs large MAGUK scaffold protein 1): involved in, TAS PMID:21164104
- DMD (dystrophin): involved in, IEA; ISS (occurs in cardiac muscle cell) PMID:21677768
- FGF12 (fibroblast growth factor 12): involved in, ISS PMID:12401812
- FXYD1 (FXYD domain containing ion transport regulator 1): involved in, IEA
- NEDD4L (NEDD4 like E3 ubiquitin protein ligase): involved in, IDA PMID:11244092
- PTPN3 (protein tyrosine phosphatase non-receptor type 3): involved in, IDA (has input SCN5A) PMID:16930557
- RANGRF (RAN guanine nucleotide release factor): involved in, IDA (part of positive regulation of membrane depolarization during cardiac muscle cell action potential) PMID:18184654; IMP PMID:21621375; IMP PMID:23420830; IEA
- SCN1B (sodium voltage-gated channel beta subunit 1): involved in, IDA PMID:14622265
- SCN5A (sodium voltage-gated channel alpha subunit 5): involved in, IDA PMID:18591664; IEA
- SLMAP (sarcolemma associated protein): involved in, IMP PMID:23064965
- SNTA1 (syntrophin alpha 1): involved in, IMP PMID:18591664
- UTRN (utrophin): involved in, ISS (occurs in cardiac muscle cell) PMID:21677768
- WNK1 (WNK lysine deficient protein kinase 1): involved in, IEA

Further genes annotated to more specific terms (27):
PCSK9, CHP1, CAMK2D, FXYD7, FXYD3, ATP1B1, STK39, NOS1, MIR192, TESC, FXYD6, MIR24-1, FXYD4, FXYD5, FGF13, ACTN4, ATP1B3, WNK2, OSR1, MIR448, PRKCE, AGT, FXYD6P3, WNK3, FXYD2,
ATP1B2, COMMD1

GO term: regulation of sodium ion transmembrane transport
Any process that modulates the frequency, rate or extent of sodium ion transmembrane transport.
Identifier: GO:1902305
Synonyms: regulation of sodium ion membrane transport
Parent terms: is a regulation of sodium ion transport; is a regulation of monoatomic cation transmembrane transport
Regulates: regulates sodium ion transmembrane transport
Child terms with annotated genes: negative regulation of sodium ion transmembrane transport (11); positive regulation of sodium ion transmembrane transport (20); regulation of sodium ion export across plasma membrane (11); regulation of sodium ion import across plasma membrane (5); regulation of sodium ion transmembrane transporter activity (8)
